Adult Alveolar Soft Part Sarcoma
Homo sapiens, Harmonizome dataset DisGeNET Gene-Disease Associations

Link: https://www.disgenet.org/browser/0/1/0/C0279544
Set type: disease
Association: gene-disease associations curated from genetic association studies
Measurement: genetic association by data aggregation from genome-wide association and other genetic association studies

Genes (28):
PAX8, MLH1, CXADR, COG8, ASPSCR1, CD163, CD38, MET, MSH2, CTSK, ASS1, TFEB, SPG7, PSMA4, BSG, SET, PRKAR1A, TFE3, PDPN, CASR, TMED6, TRIM13, ARR3, PSMC2, CD68,
ABCB1, MYOD1, NR1I3
